Gene list: dopamine neurotransmitter receptor activity (GO:0004952)
Species: Danio rerio
Database: FishEnrichr library GO Molecular Function 2018
Set type: genes annotated to a Gene Ontology molecular function

Genes (11):
- drd1a (dopamine receptor D1a)
- drd1b (dopamine receptor D1b)
- drd2a (dopamine receptor D2a)
- drd2b (dopamine receptor D2b)
- drd2l (dopamine receptor D2 like)
- drd3 (dopamine receptor D3)
- drd4-rs (dopamine receptor D4 related sequence)
- drd4a (dopamine receptor D4a)
- drd6b (dopamine receptor D6b)
- drd7 (dopamine receptor D7)
- LOC563567 (D(1)-like dopamine receptor)
